Organism: Homo sapiens
Source: Harmonizome dataset CCLE Cell Line Gene Expression Profiles
Set type: cell line
Association: gene-cell line associations by differential expression of gene across cell lines
Measurement: gene expression by microarray

High expression (401):
SOX3 NF2 NTRK3 TLL2 PLD5 HCN2 RYR2 PRPF4 PTGES3 ANLN NCOA5 SYBU NACA STAMBP PKMYT1 HES7 DEUP1 DRD2 GPN1 GAP43 TUBA1B GFER GPD2 TLR4 FRMD5
FIGNL1 TSLIG3B RNF20 ZNF326 CYTH3 TUBA1C LOC100130502 TACR1 CALCR CTTNBP2NL PLCE1 MIR1915HG GPC4 TP53 MMGT1 EPHA3 IMPG1 GLI1 RTL8A NHLRC2 R3HDM2 NCAPH2 NALF2 DIABLO PRIM1
FGFRL1 CNN2 RANGAP1 NHERF2 PDZRN3 TBL3 CEP55 PTMS FUT8 FZR1 NRSN2 LEMD2 CLSPN NEMP1 ACTR1A EFHD2 LMNB2 KIF23 SF3A1 MOV10L1 GSX2 LOC100507221 IQGAP3 TOM1L2 CDC20
FLG MYLK2 MICA DBNL TROAP PLCB1 POLDIP3 NONO S1PR1 SRSF4 STARD3NL ANKRD13C-DT SCUBE3 BAP1 KLHDC8A FUBP1 CFAP53 SMARCD1 RTL3 RP9P ANKS1B UPRT ACTB ZWINT CDC6
MAMDC2 HAP1 DCTN2 SF3A2 DTX3 C7orf57 POU3F4 HRCT1 MARS1 BEX1 CNN3 XAB2 KCNH5 DKFZp434L192 TPX2 FOSL2 DMRTA2 CKB LAYN LRRC2 CYP17A1 BICD1 H2AX MARCHF5 SIRT1
TMEM221 ADRA1B TTC31 SAFB2 RP9 EPSTI1 ZBTB39 DCTN1 LOC401317 RYR3 SHANK2-AS3 EIF3B KLC2 UBE3A TMEM100 RBM10 CYP26B1 SUN1 ADISSP ASCC2 PHF6 TXLNA ANO8 LINC02078 CAST
RNF214 CNR1 CCDC97 FAT3 DIRAS3 ZNF365 HOXA3 PEX10 EEF1AKMT3 FBXL18 SLC9A6 PODXL NR2E1 RAD54L2 FKBP15 PRICKLE2 SLC2A8 GNL3 ANKMY2 MARCHF9 RHOJ FTSJ1 PSMD6 KPNA6 PIPOX
ARHGEF4 JPH2 RBM7 PPP4R1 ONECUT1 ATP5F1B ZNF436 MAP2K4 VXN SMIM10 INAFM1 MGAT5B CDC42EP1 SEPTIN7 CDC27 GALP ERCC4 ANKRD40 ZNF75D EHBP1 AIMP2 TUBGCP4 POC1A POLR1F QKI
TBX15 IFFO2 CEP78 PSMB2 ICMT TNRC6A CHST7 PRSS35 CPA6 PLEKHG1 UQCRC1 SPAG17 CMC4 PEF1 VTI1A WBP11 NKX2-8 NOC2L RNF24 CCL26 CTDSPL2 TMEM39B CDCA8 GRK1 PRR12
SEMA6B KDM1A ARHGDIA SLC12A5 L1CAM SNRNP40 NTN1 RSPRY1 ADGB CDK4 LRRFIP2 EDN1 ACAP3 AATF LZTS1 BRSK1 ODAD2 CHMP2B E2F1 NKIRAS2 FAM120C SERINC2 TMEM185A CFAP95 EWSR1
H2AZ2 SH3PXD2B CDC42EP4 GTSE1 CDH10 ASB16-AS1 KAT14 NAB2 RIPOR2 ZNF536 CEP20 SNPH PLAAT5 LOC729970 LOC90784 HCFC1R1 SLC25A3 TFAP4 OS9 FAM186A CLIP1 CACUL1 PSMD3 GLI3 STIP1
ABCD1 RFX4 IL5 RDX TMCC2 PBRM1 PTBP1 EDDM3B TUBB LRRC37A3 AP2A1 CHST14 MSANTD3 USB1 FOXN3 AKAP11 NGFR XRRA1 PTN COL11A1 MFAP5 LIX1 LAS1L DYSF GBF1
DSTNP2 VBP1 COLGALT2 IL11 CENPB DMRT1 ZFAND5 SRRM1 LRRC8D TMEM64 GOT2 YWHAE GPM6B KIF15 CWF19L1 PKM HDAC9 CTNNB1 ZNF580 ABCD3 MAN1A2 ZNF358 UBTF NUP93 CD44
ANXA2P1 SMYD5 PDGFRA MCU WDFY3 ZIM3 NT5DC3 KIF4A EMC1 HNRNPR PCDH17 S1PR3 MIR9-2HG KRT86 G3BP1 KIF11 SNRNP27 CASP7 TAFAZZIN CACHD1 ELMO2 SAMD1 GARIN2 SMARCB1 POLE3
MEOX1 IRAK1 NLGN4X TRIM28 VAMP7 LINC01816 FLOT1 POLR2C RASAL2 CSNK2A1 CPT1A NRDC PKD1 ITPKA UFD1 BIRC5 ERCC6L2 TIMELESS NABP2 CNOT3 AGPS SPTLC3 SCNN1D SNORA64 DAPK2
ADARB1 YKT6 ADGRV1 CD34 RARB WSB2 CHIC2 BTRC COL7A1 HR SLN TSC2 NCDN HUS1 PRPF6 NUP62 MBD6 MAGI3 TKTL1 TMEM201 PARPBP LRRC8C SART1 MCM8 CREB5
SS18

Low expression (516):
MRGBP, HPF1, CLVS2, IDI1, CLBA1, ABHD3, SLC9B1, TPSG1, LOC554206, KDM5D, BACH1, MYF6, ZNF552, ZBTB12, MPO, EMILIN3, BPIFA1, IQCK, GJA10, CILP, OR2W1, OR8G1, DBIL5P, ARHGAP36, SIDT1,
LOC388882, LOC284561, NT5DC1, PLAAT1, RNF32-DT, FPR3, SFT2D3, PGK2, TEX38, PCMTD1, STKLD1, LOC100505474, BCL2L14, TMBIM1, SIM2, CRB1, FAM117B, PTPDC1, AQP9, MPL, USP29, ZBTB3, DDIT4L, MAGEB4, KLHL10,
FBXL9P, CRIP3, SIX2, MANBA, TMPRSS11B, WNT16, PTPRO, SPEF2, PEX11G, TEX12, LOC339874, TSHR, TRAV12-1, SLC22A11, PIGZ, IYD, FOCAD, SETD4, TIPARP, TMEM235, PLPPR5, ADGRF4, GPR156, SEMA4G, PCDHGA9,
FRZB, NMB, SLC7A4, ZFP90, ZBED6, C21orf91, ADCY2, SERPINB4, PHOSPHO2, NECAB2, IAH1, ADAMTS17, SNTG2, SLC9A8, NCKAP1L, C9orf72, TIPARP-AS1, TRAV12-2, RIC1, LRRC43, LYSMD4, TAS2R50, FHIP1A, OR2K2, RLIG1,
TYW5, IFT80, TPSAB1, RAD9B, ACTL10, OR51B6, HES2, MIR7-3HG, OR6A2, ABCA4, SHANK3, PRSS54, MXD4, SPATA6L, METTL8, GAS7, OR5L2, GYG2, ZNF142, PPFIA4, FBP2, A4GNT, GRAMD4, ASB12, RAB6B,
PRND, SLC39A12, SLC29A2, PRDM10-DT, PTK6, BLTP1, FYB2, CRY2, NDNF, ERICH5, EHBP1L1, LPA, SPATA19, PPP1R14D, RGR, SOHLH1, BKGD, ACTRT2, DEFB119, UGGT1, TAT, FXYD6, ILDR1, LOC389906, GPR34,
ADAM20, BRF1, SLC16A8, ESCO1, PRNT, BPIFC, PACS2, TLL1, RHOXF1, MOS, DSCR8, HBQ1, GPRC6A, OLIG1, C8G, CDH17, DYNC2LI1, C3orf70, PROKR2, CHRM1, P2RY1, TMEM102, GAL3ST3, ZYG11A, GUCA1B,
PKLR, PCARE, FAM131A, RFX6, FAM217B, KIF17, PMAIP1, WDSUB1, TRMT44, HRH4, PIK3CD-AS1, NWD2, AUH, C1QTNF4, SEMA5B, KRTAP4-9, MCF2L2, KLHL6, DNMT3A, SDHC, MIR600HG, NLRP9, ANAPC4, APBA1, GCSAM,
MOAP1, ACVR1B, SLC66A1LP, ANKAR, SH3BGRL2, HOXD1, RFTN2, MAPK10, EIF2A, UHRF2, SAMD14, GALNT8, GPR15LG, ZBTB7C, DTX2P1-UPK3BP1-PMS2P11, MAS1, LOC100652972, WDR37, NUDT14, CYP2C18, FBXL5, SH3TC1, H4C6, SLC24A4, TEC,
PWWP3B, SLC2A5, BOLA1, CHURC1, ABCC10, PLAA, TTTY15, FSCN3, HSPA12A, PLA2G2A, LINC02909, RD3, CFAP206, FBXL13, TBC1D14, LOC401442, SPRR1B, PLA2G12B, SCP2D1, DISP3, ATP11A, PFKFB2, MDH1B, ABCB5, PRSS36,
PNLIPRP1, IRAG1-AS1, KRTAP8-1, FAM221B, IL10, ZNF837, PDYN, FAM184B, MZT2A, PCDHB4, SEC24B, N4BP2L2-IT2, ZSCAN2, ETNPPL, BRWD1, NANOS3, SELENOH, PLA2G5, LOC400655, SRC, GRHL2, BCAR4, H2BC3, TFF1, TUT7,
RUNDC3A, GPRC5D, CAAP1, TMEM8B, TUSC7, GOLGB1, PLK5, LOC100506895, MEI1, ARMH4, ASIC5, UBAP1L, SOX15, KCNMB2, EGFLAM, CLXN, ZBTB49, KCNIP1, NBEAL2, DNAJB9, SCARA5, SLC75A1, XGY2, KLHL24, ANKZF1,
CCNO, ENOSF1, MGC15885, WIPF3, CFAP69, HECA, WASHC5, THAP6, EPB41L4A-AS1, SLC38A1, GREM1, TNFRSF11A, WDR11, SUMO1, AIF1L, PHYKPL, TRPV2, DUSP26, ABCC5, TSPAN11, COMMD2, GRSF1, GSG1L, MCM3AP-AS1, MYCNOS,
ABTB3, MYO18B, SNHG6, IFT70B, HBB, KPNA4, LOC100271832, QTMAN, HNF1B, SEC14L3, B4GALNT3, MRI1, XRN1, FREM2, ARHGEF5, ZNF831, ZFYVE26, ZNRF4, ENPP6, TPRG1, AMMECR1L, DRP2, TADA2B, NLRC4, LOC100499194,
LARS1, NIPAL2, CA14, NETO1, SQLE, HIBCH, GUSBP5, MST1L, FLJ20712, VANGL1, ZNF783, LMAN1L, GPLD1, PDCD6, RNF180, RARS2, KCNE2, NOS1AP, TEX36, TLK1, DDC, LINC00687, SEC24B-AS1, EFNB3, PCDH12,
ABRACL, DLL4, RPGRIP1, STON2, PYROXD1, PSMC2, TECTB, FIS1, GPR75, KDM4C, NPHP3-AS1, SMOC2, TRPC2, NLRP14, RMP64, OR12D2, RNF208, ARLN, LRBA, TET2, OR10A3, CAB39L, NIBAN3, DCAF12, SPATS1,
PLA2G10, CHODL, PKD2L2, PCDHGA10, KLRC3, PIKFYVE, PRR5, NEK3, KLHL9, SNX10, YAF2, GALNT17, CFAP61, SEC22A, FDFT1, CARMN, PLPP5, OR4N4, MST1, PRKX, RFPL3, TMEM70, MPV17L, EZHIP, OR8B8,
SPINK13, ITLN1, SLC34A3, PCGEM1, N4BP2L2, CCDC178, M1AP, VRK2, RPS20, SP6, PRM1, HCLS1, BRD10, MIR4453HG, ZFAND4, FAM47A, DNAH14, PTPRZ1, BAZ2B, TRMT10C, FAM50B, LOC100505718, FTHL17, DIP2A, CAPZA3,
GYG1, TIGD1, GUCY2F, DRC4, LRRC75B, BTNL8, ABCC6, OAZ3, LOC100507250, LOC100506813, CHRNA3, GPR160, RAB11FIP4, LAMTOR3, RTP1, RNF39, ATRNL1, SYTL3, OTULINL, RGS10, PKDCC, CHD6, DLL3, MSMO1, ATXN7L3B,
SHISAL1, LOC100506331, GPHA2, FBXO2, MDM2, CDKL3, ASNSD1, PLCH1, SNORD114-3, OGDHL, OSBPL2, JARID2-AS1, TSGA10IP, SLC22A9, IWS1, LOC100506476, TANGO6, KCNIP4, MS4A1, TNFRSF18, TTLL4, SGPP2, LOC100506124, H2BC1, GPRIN2,
NOS3, FOXN1, OR6B1, IAPP, PRLH, ABCB11, NLRP5, DUSP22, SLCO2B1, DAZL, ADAMTS13, CR2, GH1, SPPL2C, CTAGE1, LOC151121

Set: GB1
cell line derived from central nervous system (Cancer Cell Line Encyclopedia)
